# steroid hormone biosynthetic process

Organism: Macaca mulatta
Source: Gene Ontology annotations
Aspect: biological process
Evidence codes: IEA electronic annotation

The chemical reactions and pathways resulting in the formation of any steroid hormone, naturally occurring substances secreted by specialized cells that affects the metabolism or behavior of other cells possessing functional receptors for the hormone.

Genes annotated directly (2):
- STAR (steroidogenic acute regulatory protein): involved in, IEA
- CYP11A1 (cytochrome P450 family 11 subfamily A member 1): involved in, IEA

Further genes annotated to more specific terms (21):
CACNA1H, CYP11B1, CYP11B2, CYP17A1, CYP19A1, CYP21A2, HSD17B1, HSD17B12, HSD17B2, HSD17B3, HSD17B6, HSD17B7, HSD17B8, HSD3B1, HSD3B2, LOC720399, MED1, RDH8, SRD5A1, SRD5A2, TSPO

Identifier: GO:0120178
Parent terms: is a steroid biosynthetic process
Child terms with annotated genes: C21-steroid hormone biosynthetic process (7); androgen biosynthetic process (9); estrogen biosynthetic process (9); glucocorticoid biosynthetic process (7); mineralocorticoid biosynthetic process (4)
